Disease: T-cell prolymphocytic leukemia
Species: Homo sapiens
Database: Alliance of Genome Resources disease annotations
Description: A prolymphocytic leukemia that is characterized by the proliferation of small to medium sized prolymphocytes with a mature T-cell phenotype, involving the blood, bone marrow, lymph nodes, liver, spleen, and skin.
Identifier: DOID:0081042
Synonyms: chronic T-lymphocytic leukemia; Prolymphocytic leukemia, T-cell type; T-cell chronic leukemia; T-cell chronic lymphocytic leukemia; T-Cell Prolymphocytic Leukemias; T-Cell Prolymphocytic Leukemia, Somatic
Parent terms: is a prolymphocytic leukemia; is a T-cell acute lymphoblastic leukemia
Evidence codes: IAGP association of genotype and phenotype

Associated genes (1):
- JAK3 (Janus kinase 3): implicated, IAGP PMID:24446122
